# ZNF717 (zinc finger protein 717)

Organism: Homo sapiens
Source: ChEA3 tissue library, muscle
Content: genes co-expressed with the factor in samples of this tissue

Co-expressed genes (300):
ZNF780A, ZNF37A, ZNF773, TPH2, FAM47E, TEX9, HLA-L, FAM120C, PUS7L, ZNF470, CECR7, ERVW-1, ZNF471, CLN5, FBXO15, ZNF562, CCDC148, CAPS2, IGFL4, RP11-226E21.4, EFHC1, ZNF347, RP11-124L9.2, ZNF765, CCDC144A,
NXNL2, CCDC144BP, WHAMMP3, FCRL5, CA5B, CYB5R4, CCDC30, EFCAB3, SULT1C5P, ZNF519, AKR1B15, PGBD2, ZNF37BP, CCDC171, ZNF493, ALPK1, ZNF670-ZNF695, ADAM32, FAM228B, AL023806.1, ZNF19, RPAP2, TPTE2P2, THUMPD1, SFT2D2,
ZNF426, RP11-536C10.3, SRD5A1, TRAPPC3L, CFAP69, ZNF480, REDIC1, SLC14A2, C12orf76, CTD-2554C21.2, AC008072.1, ZNF225, SLC35F4, OLA1P3, CCDC125, FRK, C4BPB, ZSCAN30, WHAMMP2, ATP9B, SPTLC3, CTD-2311M21.2, ZNF585B, SPATA6L, BX004987.1,
GLB1L3, RP11-307A17.2, RP11-646I6.3, PRDM5, INTU, ZNF224, CCDC169, RDH16, TBC1D32, MTO1, SSTR2, ZNF200, SPEF2, PDZD9, ZNF280D, POU5F2, SCN1A, CCDC122, RP11-74M13.4, KIAA2012, ACSM2A, DELEC1, LCLAT1, B4GALNT2, KLRD1,
SLFN12L, PDE6A, GALR1, DDHD1, NOPCHAP1, RP11-308D16.2, CFAP92, CHP2, KYNU, ANKRD20A3P, ZNF490, C12orf60, RP11-10O17.1, IYD, FBXO24, UNC80, POTEC, UTS2B, IQCF3, MTRFR, PRDM7, RP11-455G16.1, ZDHHC15, ZNF891, FAM221A,
TCAF2, ZNF788P, WDPCP, TIGD1, RP11-9J18.1, ALG11, ADGRF1, LINC00680, SCG3, CMSS1, APOL4, SLC27A5, RP11-169L17.3, KPNA5, PLEKHD1, SIGLEC8, HSD17B2, EFCAB12, CEP43, ASTN2, FAM241A, MIPOL1, GOLGA2P11, RP11-749H20.3, USP33,
KIAA1328, NIBAN3, STK33, CDKL5, WTIP, TMEM212, CYB5R5, XRCC2, PDE12, ANXA13, GSTO2, SHPRH, SZT2, ADH4, ZNF527, GOLGA2P5, SULT1B1, TUNAR, CYP3A5, FSIP2, ORC4, KIR3DX1, TMC2, ASB3, TESPA1,
RP11-241F15.3, NFX1, RGSL1, ADAMTSL3, CYP46A1, EFCAB6, FMO5, ODF2L, ACSM2B, ANKRD36BP2, RP11-726G1.1, INO80C, NPAP1, CLLU1, SLC38A6, TPK1, OR7D2, BLOC1S6, FOXL2NB, PATE4, CSMD3, EYS, POLR1HASP, GOLGA8R, HELB,
DCDC1, FTO, ZNF571, HLA-DQA1, NAALADL2, SCD5, NAPG, SLC22A25, HYKK, ZNF506, OPHN1, ARHGAP15, CHRM5, ATXN3, C8orf34, DLEU1, ZKSCAN3, DYNAP, HTRA4, SHISA9, DPY19L2P2, TMEM236, ZNF546, TMEM45A, AP002962.1,
ZC3H11D, SIGLEC10, PCDHA4, MTAP, LILRB4, MCF2L2, RASEF, ZFP14, RILPL2, PARP15, RP11-386I23.1, ZNF793, TBC1D8B, NEGR1, EPPIN, TMEM106B, HTN1, DNAI4, SUCLG2P4, IKZF3, TTC34, MCM9, ZNF585A, RSU1P2, B3GAT1,
FRRS1L, RP11-286N22.8, CFAP54, ABHD12B, RP11-47I22.4, SHC4, C2orf81, CNGB3, MORC4, KIF6, OR11A1, MMS22L, RP11-153M7.3, ACBD7, TOGARAM2, XAF1, PTPRVP, MOBP, PACRGL, MAB21L3, SERPINA10, LRRC57, ANKLE1, OPRM1, ANGEL2,
ZNF736, NPFFR1, LRTM3, ABRAXAS1, C4orf36, SLC35E3, CPN2, RAD51D, NEDD4, KCNV1, MTCO1P1, CYSLTR1, ANKEF1, RNASEL, DNAH7, ZNF26, ANKRD20A5P, ITK, SMAD2, KLF8, NME7, SCIN, FAM135B, NANOGP1, GVQW1
